Organism: Homo sapiens
Source: Enrichr library Rummagene signatures
Set type: gene sets mined from supplementary tables of open-access papers
Resource: https://rummagene.com/

Labelled up (1312):
AAK1, AATF, ABCB10, ABCC5, ABCF2, ABCF2-H2BK1, ABHD12, ABHD13, ABHD2, ABT1, ACACA, ACAP3, ACO2, ACOT7, ACOT8, ACTN4, ADAMTS16, ADAMTS2, ADAMTS8, ADAR, ADCY3, ADCYAP1R1, ADD2, ADGRA2, ADGRL3,
ADIPOR1, ADORA2B, ADRA2A, ADRA2C, ADSL, ADSS2, AEN, AFF2, AFG3L2, AGPAT5, AHCTF1, AIFM1, AIMP1, AK2, AKR1C1, AKR1C2, AKR1C3, AKR1C4, ALDH7A1, ALG3, ALYREF, AMBRA1, AMMECR1, ANGPT2, ANK1,
ANKRD16, ANKRD17, ANKRD54, ANO1, ANO5, ANPEP, ANXA1, ANXA2, ANXA2P2, ANXA6, AOPEP, APBB1IP, APEX2, API5, APOBEC3B, APOBEC3D, APOBEC3F, APOBEC3G, APOBEC3H, APOC1, AR, ARF1, ARF3, ARHGAP1, ARHGAP4,
ARHGEF7, ARID1A, ARIH2, ARL4C, ARSB, ASAH1, ASAP1, ASCC3, ASH1L, ASH2L, ASPM, ASTN2, ATAD2, ATAD3A, ATAD3B, ATAD3C, ATAD5, ATG16L1, ATG7, ATOX1, ATP1A3, ATP1B1, ATP5F1B, ATP5MC1, ATP5PO,
ATP6V0C, ATP6V1C1, ATRIP, AUNIP, AURKAIP1, AXL, AZIN1, B3GALNT2, B3GALT2, B3GAT1, BAG4, BAIAP2, BCL11A, BCS1L, BGN, BICD1, BICD2, BIN3, BLM, BNC1, BNIP1, BOLA3, BOP1, BORCS8, BPTF,
BRCA2, BRF2, BRIX1, BRMS1, BUB1, BUD31, BYSL, CABLES1, CACNA1H, CACYBP, CAD, CALB2, CALD1, CAMKMT, CAND1, CARD10, CATSPER1, CAV2, CAVIN1, CBLL1, CBLL2, CCAR2, CCDC137, CCDC3, CCDC59,
CCDC69, CCDC8, CCDC86, CCDC88A, CCDC97, CCNB1, CCT2, CCT3, CCT7, CD14, CD22, CD2BP2, CD33, CD44, CDADC1, CDC123, CDC14B, CDC14C, CDC20, CDC23, CDC42EP1, CDH11, CDK12, CDK6, CENPL,
CENPM, CENPN, CENPO, CEP170, CEP192, CERCAM, CGREF1, CHAF1A, CHAF1B, CHCHD7, CHD9, CHERP, CHML, CHORDC1, CHRNA9, CHST3, CIP2A, CKAP2L, CKAP5, CKS1B, CLEC11A, CLINT1, CLMP, CLN6, CLPB,
CLTB, CNDP2, CNN2, CNOT2, CNOT4, CNOT9, CNTN1, CNTRL, COA7, COG2, COL16A1, COL23A1, COL6A1, COPG2, COPS6, COPS8, COX20, COX4I1, COX8A, CPLX1, CRABP2, CSE1L, CSPP1, CST3, CSTF2,
CSTF3, CTTN, CTU2, CUL4B, CWF19L2, CXCL12, CYB5R5, CYC1, CYP1A1, CYP2B6, CYP3A5, DAP3, DBF4, DBNL, DCLK1, DCLRE1C, DCPS, DCSTAMP, DDIAS, DDX1, DDX21, DDX31, DDX39A, DDX41, DDX42,
DDX49, DENND1B, DESI1, DFFA, DGAT1, DGAT2, DGKH, DGKZ, DHDDS, DHRS2, DHX29, DHX8, DIAPH3, DIMT1, DIS3, DIS3L2, DKC1, DLAT, DLL3, DNAJA3, DNAJC11, DNAJC14, DNAJC15, DNAJC2, DNAJC7,
DNLZ, DOCK5, DOHH, DOT1L, DPM2, DPM3, DPY19L2, DPY19L2P1, DPY19L2P2, DPYSL3, DPYSL4, DRD2, DSCC1, DTD1, DTYMK, DUS3L, DUSP14, DYRK1A, DYRK2, EARS2, EBF3, EBNA1BP2, EBPL, ECI2, EEA1,
EED, EEF1D, EEF1E1, EFHD2, EFTUD2, EHD2, EI24, EIF1AD, EIF2B3, EIF3A, EIF3B, EIF3K, EIF4EBP1, EIF5B, ELF4, ELFN2, ELK4, ELOVL1, ELOVL2, ELP3, EME1, EMG1, EMILIN2, EMP1, EN2,
ENAH, ENDOG, ENOX1, EPHB6, EPS15L1, EPSTI1, ERG, ERGIC1, ERGIC2, ERI1, ERICH1, ESF1, ESPL1, ETF1, ETHE1, EVA1C, EWSR1, EXOC8, EXOSC1, EXOSC2, EZH2, FAABTP, FABP4, FABP5, FABP5P3,
FAM120A, FAM167A, FAM20B, FAM20C, FAM3A, FANCB, FANCI, FARP1, FARSA, FARSB, FASTKD4, FAT3, FBF1, FBLN2, FBXO31, FBXO32, FCER2, FERMT1, FGF1, FGF14, FGFBP1, FGFR2, FGFRL1, FH, FIS1,
FKBP11, FKBP4, FLAD1, FLNA, FLNC, FMN2, FNDC3B, FOSL1, FOXF2, FOXM1, FOXRED1, FPGS, FRS2, FST, FXYD5, FZD8, G3BP1, G6PC3, G6PD, GABBR2, GABRA2, GABRD, GADD45GIP1, GAMT, GAPVD1,
GATA4, GCLM, GDAP1, GDF10, GEMIN5, GEMIN6, GEMIN7, GFER, GFM1, GFOD1, GFRA1, GFUS, GIGYF2, GJB2, GJC1, GLE1, GLIPR1, GLRX2, GM2A, GMPPB, GNAL, GNL2, GNL3L, GOLGA7, GON4L,
GOSR2, GOT1, GPAA1, GPAT4, GPATCH4, GPC4, GPR158, GPR50, GPS1, GPX3, GRIA3, GRINA, GRM8, GRP, GRPEL1, GRWD1, GSR, GTF2F2, GTF2H1, GTF3C2, GTF3C5, GTPBP4, GULP1, HABP4, HACD1,
HASPIN, HAUS7, HAUS8, HCCS, HDAC2, HDLBP, HEATR1, HEATR3, HFE, HGH1, HHIPL2, HIPK2, HIVEP3, HLF, HM13, HMOX2, HNRNPAB, HNRNPC, HNRNPCL1, HNRNPCL2, HNRNPCL4, HOMER3, HP1BP3, HPRT1, HPS1,
HPS5, HRH2, HS3ST3A1, HS3ST3B1, HS6ST2, HSPA14, HSPA4, HSPA9, HSPBP1, HSPE1, HTRA3, IBA57, ID2, IDH3A, IER3IP1, IER5L, IFFO2, IFI30, IGF2BP1, IGFBP6, IKBKG, IKZF3, IL1RAP, IL1RAPL2, IL2RB,
ILF3, IMP4, INF2, ING3, INHBB, INTS9, INVS, IPO11, IPO4, IPO5, IPPK, IRGQ, ISM1, ISOC2, ITFG1, ITGB3, JAK1, JMJD6, JPH1, JPT1, KAT6A, KBTBD4, KCNC3, KCNG3, KCNK2,
KCNK5, KCNN3, KCNN4, KCNQ2, KCTD5, KDELR3, KHDRBS1, KHDRBS3, KIAA1755, KIF13A, KIF18B, KIF22, KIF7, KIFC1, KIRREL2, KISS1, KLHL18, KLHL21, KMT2D, KPNA2, KPNB1, KRR1, KRT7, KRTCAP2, L3MBTL4,
LACTB2, LAGE3, LAPTM5, LARP1, LARP4, LAS1L, LENG1, LEPROTL1, LGALS1, LGR5, LHFPL6, LIN9, LMF1, LMNA, LMNB2, LRIG3, LRRC47, LRRC59, LRRFIP1, LRWD1, LSM1, LSM11, LTO1, LTV1, LYAR,
LZTS1, MAGOH, MAGOHB, MAK16, MALSU1, MAMDC2, MAP2K3, MAP7D3, MAPKAPK3, MARCHF3, MCFD2, MCM10, MCM4, MCPH1, MCTS1, MCUR1, MDFIC, MDH2, MEAK7, MECP2, MED13, MED25, MED26, MED27, MED4,
MED8, MEIOB, MEOX2, MEST, METAP2, METRNL, METTL26, METTL9, MFAP2, MFAP3L, MFN2, MFNG, MGP, MIA, MICAL3, MID1, MIEF1, MIMS1, MIS18A, MLLT10, MME, MMP19, MN1, MON1A, MPC2,
MPHOSPH10, MPND, MPP1, MPRIP, MPZL1, MRAP, MRAP2, MRPL12, MRPL15, MRPL17, MRPL20, MRPL21, MRPL24, MRPL27, MRPL37, MRPL46, MRPL50, MRPL55, MRPL57, MRPS11, MRPS12, MRPS14, MRPS16, MRPS18A, MRPS25,
MRPS28, MRPS30, MRPS7, MRS2, MRTO4, MSH2, MSI2, MSRB3, MSTO1, MTBP, MTCH2, MTFR1, MTG2, MTHFD1L, MTLN, MTPAP, MTR, MTX1, MYADM, MYBBP1A, MYBL1, MYO10, MYO19, NAA10, NADK,
NAF1, NAPRT, NAT1, NAT10, NAT2, NAXE, NCAPD3, NCAPG, NCAPH, NDC80, NDST1, NDUFA1, NDUFA10, NDUFA3, NDUFA6, NDUFAF3, NDUFAF4, NDUFB11, NDUFB7, NDUFS3, NDUFS7, NENF, NETO2, NF2, NFASC,
NFKBIB, NFRKB, NFYC, NGFR, NHP2, NID1, NKIRAS2, NKRF, NME1, NMNAT2, NMT1, NOC2L, NOC4L, NOCT, NOL11, NOL12, NOL7, NOL8, NOL9, NOLC1, NOMO1, NOMO2, NOMO3, NOP16, NOP58,
NOP9, NPRL3, NPTX2, NR2F2, NRF1, NRG1, NRK, NSD3, NSF, NSRP1, NTMT1, NUDCD1, NUDT19, NUDT5, NUF2, NUFIP1, NUP155, NUP188, NUP214, NUP43, NUP62, NUP98, NUPR1, NVL, OBI1,
ODAD2, ODR4, OGFOD3, OLFM2, OLIG2, ONECUT2, ORC5, OSBPL8, OSCAR, PACRGL, PACSIN2, PAK1IP1, PAM16, PAPOLG, PARP1, PAWR, PAX1, PAX7, PBK, PC, PCDHB10, PCDHB9, PCOLCE, PDAP1, PDE6D,
PDE7A, PDE8B, PDLIM5, PDPN, PDS5B, PDSS1, PDZRN3, PEA15, PES1, PEX14, PFKP, PGM2, PGP, PHAX, PHF5A, PHTF2, PIGF, PIGK, PIGP, PINLYP, PINX1, PIP4K2A, PITHD1, PITRM1, PITX1,
PKMYT1, PLA2G5, PLA2G7, PLEC, PLK3, PLOD3, PLTP, PLXDC2, PLXNA2, PLXNA4, PMS1, PMVK, PNMA8A, PNO1, PNPT1, PODXL, POFUT1, POFUT3, POLD1, POLDIP3, POLQ, POLR1A, POLR1F, POLR1G, POLR2D,
POLR2F, POLR3A, POLR3D, POLR3H, POP1, POP4, POP7, POU3F2, PPAN, PPAN-P2RY11, PPARD, PPARGC1B, PPIE, PPP1R12A, PPP1R1A, PPP2R2A, PPRC1, PRADC1, PRAG1, PRC1, PRCC, PRDM16, PRELID1, PREP, PREX2,
PRKCE, PRMT1, PROSER2, PRPF18, PRPF19, PRPF31, PRPF38A, PRPF4, PRPF40A, PRPS1, PRR11, PRR16, PRR5L, PRRC2C, PRRX1, PRRX2, PRSS23, PSMB3, PSMC3IP, PSMC4, PSMD1, PSMD12, PSMD3, PSME3, PSMG2,
PSPC1, PSTPIP2, PTBP1, PTGES, PTGR1, PTGS1, PTK2, PTPN14, PTPN2, PTPRG, PTPRZ1, PUF60, PUM3, PURA, PUSL1, PVR, PWWP2A, PYCR2, PYCR3, PYGB, PYROXD1, QPRT, QTRT1, R3HCC1, RAB2A,
RAB3GAP2, RABEPK, RAD18, RAD54B, RAMP1, RANBP17, RANGAP1, RARS1, RASAL2, RASL11B, RBFA, RBL1, RBM10, RBM12B, RBM17, RBM24, RBM26, RBM27, RBM28, RBM33, RBM34, RBPMS, RBX1, RC3H2, RCAN1,
RCC1, RDH13, RECQL4, REEP4, RFC3, RGS20, RGS5, RIDA, RIOK1, RIOK2, RNASEH1, RNASEH2A, RNASEH2C, RNF130, RNF152, RNF40, RNF6, RNGTT, RNPS1, RP9, RPF2, RPL13, RPP38, RPP40, RPRD1A,
RPS19BP1, RRAS2, RRM1, RRP12, RRP15, RRP7A, RRP7BP, RRP8, RRP9, RRS1, RSBN1L, RSL1D1, RSU1, RTL9, RTTN, RUVBL2, S100A4, S1PR3, SAE1, SALL3, SART3, SATB2, SBSN, SCAF11, SCAF4,
SCAMP3, SCARA3, SCARA5, SCARB1, SCFD2, SCLT1, SDC1, SDC2, SDCCAG8, SDF2L1, SDF4, SDHAF2, SEC14L1, SEH1L, SELENOI, SENP3, SEPHS1, SEPTIN6, SEPTIN9, SERINC2, SERPINB2, SERPINB7, SERPINF1, SF3A2, SF3A3,
SFRP1, SFT2D2, SFXN2, SGCD, SGF29, SGMS2, SH2D4A, SH3BP4, SHC1, SHCBP1, SHISA2, SHISA9, SHPK, SIGLEC6, SIRPA, SIRPB1, SIRPG, SKA3, SKIC8, SLC10A3, SLC12A9, SLC16A2, SLC16A7, SLC19A1, SLC22A4,
SLC25A11, SLC25A15, SLC25A32, SLC25A44, SLC2A13, SLC30A1, SLC35A4, SLC35D1, SLC35F1, SLC35F5, SLC37A2, SLC38A10, SLC39A3, SLC41A1, SLC4A1AP, SLC52A1, SLC52A2, SLC67A1, SLC7A2, SLC8A1, SLC9A1, SLITRK2, SMAD5, SMAD6, SMCHD1,
SMDT1, SMG1, SMG9, SMIM7, SMUG1, SNAI2, SNRPD1, SNU13, SNX8, SOCS5, SOD1, SON, SORBS2, SOS1, SOX8, SPAG5, SPARC, SPATA13, SPC25, SPDL1, SPEN, SPOUT1, SPRTN, SPRYD4, SPTLC1,
SPTY2D1, SRA1, SRCAP, SRFBP1, SRM, SRRD, SRSF10, SRSF7, SSR4, ST3GAL1, ST3GAL4, ST8SIA2, STARD13, STEAP1, STEAP1B, STEEP1, STIP1, STK24, STOML1, STRA6, STXBP6, SUCLG1, SUGT1, SURF2, SURF6,
SUSD4, SUV39H2, SWI5, SYMPK, SYNCRIP, SYNGR1, SYNJ1, SYNRG, SZRD1, SZT2, TACC1, TADA2A, TAF5L, TAFA4, TAFA5, TAGLN2, TAGLN3, TALDO1, TARBP2, TBC1D31, TBCD, TBCE, TBK1, TBL3, TBX2,
TCF25, TCF7, TCOF1, TEAD4, TEF, TENM2, TERF2, TEX15, TEX261, TFB2M, TFIP11, TFPI2, TGFB1, TGFBRAP1, TGS1, THADA, THAP4, THBS2, THG1L, THRAP3, TIMM10, TIMM13, TIMM17A, TIMM22, TIMM23,
TIMM23B, TIMM29, TIMM50, TIMP1, TIMP2, TIPIN, TK1, TKT, TLE1, TMC7, TMEM120A, TMEM132E, TMEM147, TMEM14B, TMEM14C, TMEM14DP, TMEM14EP, TMEM163, TMEM178B, TMEM201, TMEM255A, TMEM64, TMEM80, TMTC1, TNFRSF10A,
TNFRSF10B, TNFRSF10C, TNFRSF10D, TNFRSF11A, TNFRSF21, TNPO1, TNPO3, TNS1, TOMM22, TOMM40, TOP1MT, TP53I11, TPM3, TPR, TPRKB, TRAPPC5, TRHDE, TRIM24, TRIM35, TRIM58, TRIO, TRMT1, TRMT6, TROAP, TRRAP,
TSFM, TSLIG3A, TSN, TSPAN12, TSPAN4, TTC4, TTC7A, TTF1, TTI2, TUBA4A, TUBB3, TUBB4B, TUBG1, TUNAR, TVP23B, TVP23C, TVP23C-CDRT4, TWIST2, UAP1, UBA2, UBE2Q1, UBE3C, UBE3D, UBL3, UBQLN4,
UCHL5, UCK2, UGGT2, UNC5A, UPF2, UPF3B, UQCC3, UQCRQ, URB1, USP14, USP15, USP16, USP24, USP36, USPL1, UTP14A, UTP14C, UTP15, UTP23, UTP25, UTP4, UTRN, VARS1, VCPIP1, VDAC3,
VMA21, VPS26B, VPS37A, VRK1, VTI1A, WDCP, WDR1, WDR12, WDR43, WDR46, WDR5, WDR74, WHAMM, WNK4, WNT10B, WRN, WWC1, WWP2, XPO4, XPO6, XPO7, XRCC1, XRCC6, XYLB, YDJC,
YEATS2, YIF1A, YIF1B, YRDC, YTHDF3, YY1AP1, ZBTB2, ZBTB6, ZC3H13, ZC3H7B, ZCCHC10, ZDHHC24, ZFC3H1, ZFP36L2, ZHX1, ZIC3, ZMAT2, ZMYND11, ZNF275, ZNF280C, ZNF354B, ZNF365, ZNF488, ZNF526, ZNF574,
ZNF592, ZNF593, ZNF598, ZNF638, ZNF668, ZNF670, ZNF696, ZNF703, ZNHIT6, ZNRD2, ZUP1, ZW10

Set: PMC6369536-LSA-2018-00228 TableS4.xlsx-Summary aKG Effect DEG Lists-143B RMA Process 1341 DEGs Included Exclusively In Up Rho 0 Rho aKG Null Effect
Study: PMC6369536
